Organism: Saccharomyces cerevisiae S288C
Source: Alliance of Genome Resources disease annotations
Evidence codes: IEA electronic annotation

Associated genes (1):
- THS1 (threonine--tRNA ligase THS1): implicated via orthology, IEA based on TARS2 (Hsa)

Disease: combined oxidative phosphorylation deficiency 21
A combined oxidative phosphorylation deficiency characterized either by onset within the first months of life of severe hypotonia, failure to thrive, epilepsy, and early death or by onset after 6 months of life with a milder course and longer survival that has material basis in homozygous or compound heterozygous mutation in the TARS2 gene on chromosome 1q21.2.
Identifier: DOID:0111465
Synonyms: COMBINED OXIDATIVE PHOSPHORYLATION DEFECT TYPE 21; COXPD21
Parent terms: is a autosomal recessive disease; is a combined oxidative phosphorylation deficiency
